# stomach cancer (part 1 of 3)

Organism: Rattus norvegicus
Source: Rat Genome Database disease ontology annotations
Evidence codes: IEP expression pattern; ISO sequence orthology; ISS sequence or structural similarity

A gastrointestinal system cancer that is located in the stomach.

Genes annotated directly (613):
- Ss18l1: ISO from ClinVar PMID:28492532
- Tbx3: disease progression, ISO PMID:27553355
- Pdcd1: ISO PMID:27465786 | disease progression, ISO PMID:32380498
- Cpa1: ISO from ClinVar PMID:25741868
- Tp53: ISO from ClinVar PMID:10411893; ISO from ClinVar PMID:10519380; ISO PMID:27323394; 1 more
- Tp73: exacerbates, ISO PMID:16190407
- Kdm4b: ISO from ClinVar; ISO PMID:22133676 | severity, ISO PMID:24077348 | treatment, ISO PMID:22133676
- Flnb: ISO from ClinVar PMID:25741868
- Actn4: ISO from ClinVar PMID:25741868
- Kank1: ISO from ClinVar; ISO from ClinVar PMID:28492532
- Shroom3: ISO from ClinVar PMID:25741868
- Cyp1a1: ISO PMID:16270381
- Gapvd1: ISO from ClinVar PMID:25741868
- Cdin1: ISO from ClinVar PMID:25741868
- Tenm3: ISO from ClinVar PMID:28492532
- Ogdh: ISO from ClinVar PMID:28492532
- Apc: ISO from OMIM; ISO from ClinVar PMID:10083733
- Hps1: ISO from ClinVar PMID:25741868
- Ca8: ISO from ClinVar PMID:25741868
- Kif22: ISO from ClinVar PMID:28492532
- Irf1: ISO from ClinVar; ISO from OMIM
- Msh6: ISO from ClinVar PMID:10471527
- Sos2: ISO from ClinVar PMID:25741868
- C8a: ISO from ClinVar PMID:25741868
- Rictor (RPTOR independent companion of MTOR, complex 2): ISO from ClinVar | severity, ISO PMID:26159923; ISO PMID:32588907
- Egfr: treatment, ISO PMID:28473630
- Aars2: ISO from ClinVar PMID:25741868
- Gfm2 (GTP dependent ribosome recycling factor mitochondrial 2): ISO from ClinVar PMID:28492532
- Txndc15 (thioredoxin domain containing 15): ISO from ClinVar PMID:25741868
- Mvd (mevalonate diphosphate decarboxylase): ISO from ClinVar PMID:25741868
- Dip2c: ISO from ClinVar PMID:25741868
- Irf6: ISO from ClinVar PMID:19449419
- Smad4: ISO from ClinVar PMID:36988593
- Rogdi: ISO from ClinVar PMID:17576681
- Tff1: ISS from MouseDO
- Dync2h1: ISO from ClinVar PMID:28492532
- Ppp2r3a: ISO from ClinVar PMID:25741868
- Emx2: ameliorates, ISO PMID:23029345
- Thada: ISO from ClinVar PMID:25741868
- Mir125a: severity, ISO PMID:22322911
- Pik3ca: ISO from OMIM; ISO from ClinVar PMID:15016963 | disease progression, ISO PMID:26980034; ISO PMID:30747208; ISO PMID:30952761
- Dnah9: ISO from ClinVar PMID:25741868
- Ptch1: ISO PMID:19673023 | disease progression, ISO PMID:22456124; ISO PMID:23371028 | severity, ISO PMID:23440386
- Cbx7: disease progression, ISO PMID:20723236
- Ankrd1 (ankyrin repeat domain 1): ISO from ClinVar PMID:25741868
- Tet2: disease progression, ISO PMID:27027260; ISO PMID:31242038 | severity, ISO PMID:31242038 | treatment, ISO PMID:33058920
- Src: treatment, ISO PMID:29408335
- Hdac2: ISO from ClinVar; ISO PMID:23175521 | disease progression, ISO PMID:15865607
- Hspg2: ISO from ClinVar PMID:28492532
- Syne1 (spectrin repeat containing nuclear envelope protein 1): ISO from ClinVar PMID:25401298
- Nf1: ISO from ClinVar PMID:10712197
- Ubr4: ISO from ClinVar PMID:25741868
- Dnajb11: ISO from ClinVar PMID:25741868
- Arid2: ISO from ClinVar | onset, ISO PMID:26637902
- Runx1: disease progression, ISO PMID:15386419
- Serac1: ISO from ClinVar PMID:25741868
- Scn1a: ISO from ClinVar PMID:25741868
- Nbea: ISO from ClinVar PMID:25741868 | severity, ISO PMID:28035468
- Mir494: severity, ISO PMID:33247701
- C2cd3: ISO from ClinVar PMID:25741868
- Rgn: severity, ISO PMID:28035468
- Ccl5: disease progression, ISO PMID:29069277
- Hfe: ISO from ClinVar PMID:11875012
- Flcn: ISO from ClinVar PMID:25741868
- Bax: ISO from ClinVar | treatment, ISO PMID:29408335
- Kmt2c: ISO from ClinVar; ISO PMID:23991983; ISO PMID:24965397
- Atp4a: ISO from ClinVar | severity, ISO PMID:33470887
- Mir155: ISO PMID:29250766; ISO PMID:30008945 | disease progression, ISO PMID:31103022
- Wdr73: ISO from ClinVar PMID:25741868
- Fgfr4: ISO from ClinVar PMID:25741868 | ameliorates, ISO PMID:26432329 | severity, ISO PMID:20844967; ISO PMID:21567388 | treatment, ISO PMID:32973082
- Arid1a: ISO from ClinVar; ISO PMID:28031120; ISO PMID:29317648 | disease progression, ISO PMID:30747208; ISO PMID:32387347 | exacerbates, ISO PMID:29689245 | susceptibility, ISO PMID:32377988 | treatment, ISO PMID:27323812
- Ift74 (intraflagellar transport 74): ISO from ClinVar PMID:28492532
- Sp110: ISO from ClinVar PMID:25741868
- Fam20c (FAM20C, golgi associated secretory pathway kinase): ISO from ClinVar PMID:25741868
- Kidins220: ISO from ClinVar PMID:25741868
- Ctr9: ISO from ClinVar PMID:28492532
- Mtr: ISO from ClinVar PMID:25741868
- Parn: ISO from ClinVar PMID:25741868
- Ces1d: severity, ISO PMID:28035468
- Map2k7: ISO from ClinVar; ISO PMID:32601196
- Sult1a1 (sulfotransferase family 1A member 1): ISO from ClinVar | susceptibility, ISO PMID:16137826
- Syt13: ISO PMID:29741294 | treatment, ISO PMID:29741294
- Huwe1 (HECT, UBA and WWE domain containing E3 ubiquitin protein ligase 1): ISO from ClinVar PMID:28492532
- Atp13a2: ISO from ClinVar PMID:18414213
- Nprl3: ISO from ClinVar PMID:25741868
- Mir148b: disease progression, ISO PMID:29587866
- Enah: ISO from ClinVar | disease progression, ISO PMID:30728082
- Anxa1: IEP PMID:23236538
- Naa50: ISO from ClinVar PMID:25741868
- Top2a: ISO from ClinVar PMID:28492532
- Ezh2: ISO from ClinVar | disease progression, ISO PMID:16734726 | susceptibility, ISO PMID:22228224 | treatment, ISO PMID:25595591
- Tnfrsf13b: ISO from ClinVar PMID:16007086
- Frem1: ISO from ClinVar PMID:25736269
- Tsc2: ISO from ClinVar PMID:25741868
- Cfl2 (cofilin 2): ISO from ClinVar PMID:28492532
- Recql: ISO from ClinVar PMID:28492532
- Afg2a: ISO from ClinVar PMID:25741868
- Mir152: ISO PMID:20422307; ISO PMID:25261463 | disease progression, ISO PMID:28427226
- Ncor1: ISO from ClinVar PMID:25741868
- Crybb3: ISO from ClinVar PMID:25741868
- Cdk12 (cyclin-dependent kinase 12): ISO from ClinVar | exacerbates, ISO PMID:32534699
- Kmt2d: ISO from ClinVar | disease progression, ISO PMID:30177394
- Hibch: ISO from ClinVar PMID:25741868
- RT1-Ba: susceptibility, ISO PMID:15622476
- Cdkn2a: ISO from ClinVar PMID:12454511
- Dctn1: ISO from ClinVar PMID:19506225
- Ehhadh: ISO from ClinVar PMID:25741868
- Grn: ISO from ClinVar PMID:28492532
- Itga4: ISO from ClinVar PMID:25741868
- Lrp1b: ISO from ClinVar; ISO PMID:20095042
- Bbs5: ISO from ClinVar PMID:25741868
- Fgfr2: ISO from OMIM; ISO from ClinVar PMID:10067911 | severity, ISO PMID:9816310
- Rars2: ISO from ClinVar PMID:28492532
- Chrna3: ISO PMID:21831520
- Usp18: ISO from ClinVar PMID:25741868
- Nebl: ISO from ClinVar PMID:24033266
- Mrps22: ISO from ClinVar PMID:28492532
- Xpo1: ISO from ClinVar | ameliorates, ISO PMID:31569391 | exacerbates, ISO PMID:27714846
- Ercc2: ameliorates, ISO PMID:30417012 | disease progression, ISO PMID:26499900 | exacerbates, ISO PMID:27340861
- Cdh1: ISO from ClinVar PMID:10072428
- Pigg: ISO from ClinVar PMID:17576681
- Col4a4: ISO from ClinVar PMID:19675380
- Palb2: ISO from ClinVar PMID:17200668
- Sptan1: ISO from ClinVar PMID:25741868
- Eps8: ISO from ClinVar PMID:24033266
- Ltbp4: ISO from ClinVar PMID:28492532
- Capn9 (calpain 9): ISO from ClinVar; ISO PMID:10835488
- Uros: ISO from ClinVar PMID:25741868
- Msh2: ISO from ClinVar PMID:12624141
- Taf1: ISO from ClinVar PMID:25741868
- Nsun2: ISO from ClinVar PMID:25741868
- Mir30a: severity, ISO PMID:32116236 | treatment, ISO PMID:32116236
- Phkg2: ISO from ClinVar PMID:28492532
- Tep1: ISO from ClinVar | susceptibility, ISO PMID:27305982
- Mmp19: ISO from ClinVar PMID:25741868
- Map3k8: ameliorates, ISO PMID:23828905
- Dysf: ISO from ClinVar PMID:18853459
- Lars1 (leucyl-tRNA synthetase 1): ISO from ClinVar PMID:16199547
- Duox2: ISO from ClinVar PMID:12110737
- Rnaseh2c: ISO from ClinVar PMID:25500883
- Dicer1: ISO from ClinVar | disease progression, ISO PMID:18167183
- Xdh: ISO from ClinVar PMID:25741868
- Mir193b: disease progression, ISO PMID:27071318 | exacerbates, ISO PMID:25374225
- Impg1: ISO from ClinVar PMID:28492532
- Cep152: ISO from ClinVar PMID:18414213
- Trpv4: ISO from ClinVar PMID:25741868
- Abca4: ISO from ClinVar PMID:25741868
- Ctnna1: ISO from ClinVar PMID:28492532
- Nt5c3a: ISO from ClinVar PMID:25741868
- Hars2: ISO from ClinVar PMID:28492532
- Nuf2: ISO from ClinVar; ISO PMID:19081476; ISO PMID:19878654
- Piezo1: ISO from ClinVar PMID:25741868
- Cyp2e1: ISO from ClinVar | disease progression, ISO PMID:22957075
- Stat3: ISO from ClinVar; ISO PMID:31396300 | treatment, ISO PMID:29408335
- Vps33b: ISO from ClinVar PMID:25741868
- Cacna2d1: ISO from ClinVar PMID:25741868
- Reln: ISO from ClinVar PMID:25741868
- Erbb2: ISO from OMIM; ISO from ClinVar PMID:25741868
- Prkag2 (protein kinase AMP-activated non-catalytic subunit gamma 2): ISO from ClinVar PMID:11748095
- Slc6a9: ISO from ClinVar PMID:28492532
- Fbxo38: ISO from ClinVar PMID:28492532
- Ercc1: ISO from ClinVar | ameliorates, ISO PMID:27340861; ISO PMID:30417012 | disease progression, ISO PMID:26499900 | severity, ISO PMID:24318989; ISO PMID:27173253 | treatment, ISO PMID:23338051
- Acad9 (acyl-CoA dehydrogenase family, member 9): ISO from ClinVar PMID:25741868
- Cys1: severity, ISO PMID:28035468
- Casp9: treatment, ISO PMID:29408335; ISO PMID:32106377
- Tbxas1: ISO from ClinVar PMID:28492532
- Fubp1: ISO from ClinVar | disease progression, ISO PMID:24192769 | treatment, ISO PMID:28667493
- Mmp20: ISO from ClinVar PMID:15744043
- Mir146a: ameliorates, ISO PMID:25081668
- Vps13a: ISO from ClinVar PMID:25741868
- Ror2: ISO from ClinVar PMID:25741868
- Cpt1a: ISO from ClinVar PMID:28492532
- Ednrb: ISO from ClinVar PMID:28492532
- Myo7a: ISO from ClinVar PMID:17576681
- Il1rn: ISO from OMIM
- Sting1 (stimulator of interferon response cGAMP interactor 1): ISO from ClinVar PMID:25741868
- Ltbp3: ISO from ClinVar PMID:25741868
- Tfcp2: ISO from ClinVar PMID:28492532
- Map4k4: ISO from ClinVar; ISO PMID:26549737
- Sos1 (SOS Ras/Rac guanine nucleotide exchange factor 1): ISO from ClinVar PMID:10675333
- Megf8: ISO from ClinVar PMID:28492532
- Cux1: ISO from ClinVar | exacerbates, ISO PMID:23255599
- Barhl2: treatment, ISO PMID:27441821
- Foxa1 (forkhead box A1): ISO PMID:29129808 | ameliorates, ISO PMID:29129808; ISO PMID:31046116
- Jph2 (junctophilin 2): ISO from ClinVar PMID:24033266
- Syne2: ISO from ClinVar PMID:28492532
- Vhl: ISO from ClinVar PMID:17024664
- Slc39a13: ISO from ClinVar PMID:28492532
- Txnip: IEP PMID:12553030
- Dmxl2: ISO from ClinVar PMID:25741868
- Abcd4: ISO from ClinVar PMID:25741868
- Pigt: ISO from ClinVar PMID:25741868
- Jak1: ISO from ClinVar; ISO PMID:27049718 | severity, ISO PMID:29121062
- Ano5: ISO from ClinVar PMID:25741868
- Bcl2 (BCL2, apoptosis regulator): treatment, ISO PMID:29408335
- Sec24d: ISO from ClinVar PMID:25741868
- Exosc3: disease progression, ISO PMID:29069277
- Lrsam1: ISO from ClinVar PMID:25741868
- Idh2: ISO PMID:27466503 | disease progression, ISO PMID:25098926
- Mfn2: ISO from ClinVar PMID:16043786
- Mir196a1: exacerbates, ISO PMID:25374225
- Rpgrip1l: ISO from ClinVar PMID:17576681
- Raf1: ISO from ClinVar PMID:17576681
- Srpk2: ISO from ClinVar PMID:25741868
- Myo6: ISO from ClinVar PMID:12687499
- Ephb1: ISO from ClinVar; ISO PMID:12136247
- Tlr7: ISO from ClinVar PMID:25741868
- Snx14 (sorting nexin 14): ISO from ClinVar PMID:25741868
- Nup93: ISO from ClinVar PMID:25741868
- Lrp5: ISO from ClinVar PMID:15024691
- Ace: ISO from ClinVar PMID:25741868 | susceptibility, ISO PMID:17035401
- Sgce: severity, ISO PMID:28035468
- Col1a1: ISO from ClinVar PMID:11317364
- Strada: ISO from ClinVar PMID:28492532
- Bcl2l1: ameliorates, ISO PMID:26432329
- Slc34a1: ISO from ClinVar PMID:25741868
- Trps1: ISO from ClinVar PMID:28492532
- Zmym6: ISO from ClinVar PMID:25741868
- Ccnf: ISO from ClinVar PMID:25741868
- Il6: ISO PMID:27049718; ISO PMID:28442395; ISO PMID:30610790; 1 more
- Gstt1: ISO PMID:11819818; ISO PMID:16886896; ISO PMID:22139978
- Adamts10: ISO from ClinVar PMID:25741868
- Rnaseh1 (ribonuclease H1): ISO from ClinVar PMID:25741868
- Osbpl2: ISO from ClinVar PMID:24033266
- Adgrb1: disease progression, ISO PMID:11172604
- Dnajc6: ISO from ClinVar PMID:25741868
- Plcg2: ISO from ClinVar PMID:25741868
- Mir206: ameliorates, ISO PMID:23348698 | disease progression, ISO PMID:25960238
- Mir221: ISO PMID:30880765
- Gpd1: ISO from ClinVar PMID:28492532
- Tjp2: ISO from ClinVar PMID:24033266; ISO from ClinVar PMID:24752540
- Phgdh: ISO from ClinVar PMID:25741868
- Aldh18a1: ISO from ClinVar PMID:25741868
- Aco2: ISO from ClinVar PMID:25741868
- Mir21: ISO PMID:22638884
- Cdk4: ISO from ClinVar PMID:36988593
- Nop10: ISO from ClinVar PMID:25741868
- Fbn1: ISO from ClinVar PMID:17576681
- Gbf1: ISO from ClinVar PMID:25741868
- Vcl: ISO from ClinVar PMID:17576681
- Adm: treatment, ISO PMID:16052530
- Lamb2: ISO from ClinVar PMID:20556798
- Col12a1: ISO from ClinVar PMID:25741868
- Ntrk3 (neurotrophic receptor tyrosine kinase 3): ISO from ClinVar | ameliorates, ISO PMID:30452981
- Ttr: severity, ISO PMID:29804846
- Spink1: ISO from ClinVar PMID:10691414
- Eif2b3: ISO from ClinVar PMID:25741868
- Nsd1: ISO from ClinVar PMID:21738022
- Serpinh1: ISO from ClinVar PMID:25741868
- Pole: ISO from ClinVar PMID:25741868
- Taldo1 (transaldolase 1): ISO from ClinVar PMID:25741868
- Dkc1: ISO from ClinVar PMID:28492532
- Pdgfra: ISO from ClinVar PMID:25741868
- Mrpl3 (mitochondrial ribosomal protein L3): ISO from ClinVar PMID:25741868
- Csmd1: ISO from ClinVar PMID:28492532
- Rps29: ISO from ClinVar PMID:25741868
- Tmem67: ISO from ClinVar PMID:18327255
- Gnas (GNAS complex locus): ISO from ClinVar PMID:11784876
- Arg1: ISO from ClinVar PMID:28492532
- Rnf43: ISO from ClinVar; ISO PMID:27006499 | disease progression, ISO PMID:27514024
- Actg1: ISO from ClinVar PMID:24033266
- Mdh2: ISO from ClinVar PMID:28492532
- Ero1b: ISO from ClinVar PMID:25741868
- Sdha: ISO from ClinVar PMID:20484225
- Atrx: ISO from ClinVar; ISO PMID:27006499
- Gda: ISO from ClinVar; ISO PMID:8076377
- Rev3l: ISO from ClinVar PMID:28492532
- Rac1: ISO from ClinVar | exacerbates, ISO PMID:23298303
- Clmn: ISO from ClinVar PMID:25741868
- Fosl1 (FOS like 1, AP-1 transcription factor subunit): ISO PMID:28169308
- Itch: ISO from ClinVar PMID:25741868
- Trappc9: ISO from ClinVar PMID:25741868
- Eef1e1 (eukaryotic translation elongation factor 1 epsilon 1): ISO PMID:21789020
- Pot1: ISO from ClinVar | disease progression, ISO PMID:18425352
- Col7a1: ISO from ClinVar PMID:25741868
- Sun2 (Sad1 and UNC84 domain containing 2): ISO from ClinVar PMID:25741868
- Wdr35: ISO from ClinVar PMID:28492532
- Tbx6: ISO from ClinVar PMID:28492532
- Ptpro: ISO from ClinVar PMID:25741868
- Atm: ISO from ClinVar PMID:10425038; ISO PMID:17928013 | severity, ISO PMID:17928013; ISO PMID:23649938
- Efnb1: disease progression, ISO PMID:12136247
- Pik3cd: ISO from ClinVar PMID:25741868
- Igfbp3: treatment, ISO PMID:16052530
- Aldh7a1: ISO from ClinVar PMID:17576681
- Mycbp2: ISO from ClinVar PMID:25741868
- Jak3: ISO from ClinVar PMID:28492532
- Cntnap5b: ISO from ClinVar PMID:25741868
- Fyb1: ISO from ClinVar PMID:25741868
- Pten (phosphatase and tensin homolog): ISO from ClinVar PMID:10555148; ISO PMID:27572739
- Anks3: ISO from ClinVar PMID:25741868
- Myo9b: ISO from ClinVar PMID:25741868
- Vav1: ISO from ClinVar PMID:25741868
- Nubpl: ISO from ClinVar PMID:28492532
- Pcbd1: ISO from ClinVar PMID:28492532
- Vps13b: ISO from ClinVar PMID:19006247
- Aars1 (alanyl-tRNA synthetase 1): ISO from ClinVar PMID:25741868
- Atrn: ISO from ClinVar PMID:28492532
- Pex14 (peroxisomal biogenesis factor 14): ISO from ClinVar PMID:28492532
- Cdan1: ISO from ClinVar PMID:25741868
- Ndufv3: ISO from ClinVar PMID:24033266
- Fras1: ISO from ClinVar PMID:25741868
- Elmod3: ISO from ClinVar PMID:25741868
- Wdr45: ISO from ClinVar PMID:25741868
- Lama2: ISO from ClinVar PMID:12552556
- Ccdc82: ISO from ClinVar PMID:25741868
- Wnk4 (WNK lysine deficient protein kinase 4): ISO from ClinVar PMID:16199547
- Daxx: disease progression, ISO PMID:32203224 | exacerbates, ISO PMID:28812328 | severity, ISO PMID:32641734
- Ankrd11: ISO from ClinVar PMID:25741868
- Wdr36: ISO from ClinVar PMID:28492532
- Gldc: ISO from ClinVar; ISO PMID:26722042
- Mocs1: ISO from ClinVar PMID:28492532
- Lias: ISO from ClinVar PMID:25741868
- Rad51c: ISO from ClinVar PMID:22725699
- Fat3: ISO from ClinVar PMID:25741868
- Spop: ISO from ClinVar | exacerbates, ISO PMID:25204354
- Nfkb1: ISO from ClinVar; ISO PMID:31396300
- Zfyve26 (zinc finger FYVE-type containing 26): ISO from ClinVar PMID:25741868
- F5: ISO from ClinVar PMID:28492532
- Ptpn13 (protein tyrosine phosphatase, non-receptor type 13): ISO from ClinVar PMID:25741868
- Pex6: ISO from ClinVar PMID:25741868
- Cd8a (CD8 subunit alpha): ISO PMID:29915957 | ameliorates, ISO PMID:30106451
- Epcam: ISO from ClinVar PMID:36988593
- Tnfrsf11a (TNF receptor superfamily member 11A): ISO from ClinVar | severity, ISO PMID:28035468
- Abl1: ISO PMID:31396300
- Nbn (nibrin): ISO from ClinVar PMID:16415040; ISO from ClinVar PMID:36988593
- Tes: disease progression, ISO PMID:20626849; ISO PMID:30728082
- Mir223: ISO PMID:29317648
- Synj1: ISO from ClinVar PMID:25741868
- Limk1: ISO from ClinVar PMID:25741868
- Mlc1: ISO from ClinVar PMID:25741868
- Parp1: ISO from ClinVar | treatment, ISO PMID:29408335; ISO PMID:32106377
- Setbp1: ISO from ClinVar; ISO PMID:27006499
- Mki67: ISO from ClinVar | treatment, ISO PMID:29408335
- Sod2: ISO from ClinVar; ISO PMID:12469139
- Card11: ISO from ClinVar PMID:17576681
- Mcl1: ISO PMID:28274596 | severity, ISO PMID:25482013; ISO PMID:25672320
- Nus1: ISO from ClinVar PMID:28492532
- Eogt: ISO from ClinVar PMID:25741868
- Si: ISO from ClinVar PMID:25741868
- Cd1d1: ISO from ClinVar | disease progression, ISO PMID:26119195
- Th: ISO from ClinVar PMID:25741868
- Lztr1: ISO from ClinVar PMID:24362817 | disease progression, ISO PMID:29069277
- Rad50: ISO from ClinVar PMID:28492532
- Gata6 (GATA binding protein 6): ISO from ClinVar PMID:28492532
- Vwf: ISO from ClinVar PMID:17190853
- Stk11: ISO from ClinVar PMID:36988593
- Ush1c: ISO from ClinVar PMID:27460420
- Ddr2: ISO from ClinVar | ameliorates, ISO PMID:26934957 | disease progression, ISO PMID:26934957 | exacerbates, ISO PMID:27010547 | severity, ISO PMID:27010547
- Col6a3: ISO from ClinVar PMID:25741868 | severity, ISO PMID:33470887; ISO PMID:37483811
- Neo1: ISO from ClinVar PMID:25741868
- Ercc6 (ERCC excision repair 6, chromatin remodeling factor): exacerbates, ISO PMID:27340861; ISO PMID:30417012
- Ercc4: exacerbates, ISO PMID:30417012
- Mvk: ISO from ClinVar PMID:16835861
- Mir222: ISO PMID:27994199; ISO PMID:30880765
- Tyr: ISO from ClinVar PMID:25577957
- Kdr: ISO from ClinVar | disease progression, ISO PMID:30380970
- Atp4b (ATPase H+/K+ transporting subunit beta): ISO PMID:23317218
- Rb1: ISO from ClinVar PMID:25741868
- Zfyve27: ISO from ClinVar PMID:16826525
- Mir27b (microRNA 27b): ISO PMID:26623719 | severity, ISO PMID:26623719
- Invs (inversin): ISO from ClinVar PMID:25741868
- Tbc1d8b: ISO from ClinVar PMID:25741868
- Tlr4: ISO PMID:22468087
- Sbf1: ISO from ClinVar PMID:25741868
- Cubn: ISO from ClinVar PMID:22277662
- Cdk20: ISO from ClinVar PMID:25741868
- Brca1: ISO from ClinVar PMID:10227398; ISO from ClinVar PMID:10326698; ISO from ClinVar PMID:20104584; 3 more | susceptibility, ISO PMID:25266802 | treatment, ISO PMID:23633032
- Stac3: ISO from ClinVar PMID:25741868
- Ubr5: ISO from ClinVar | exacerbates, ISO PMID:32934672
- Foxm1: ISO from ClinVar | severity, ISO PMID:25482013
- Dbt: ISO from ClinVar PMID:25741868
- Cep120: ISO from ClinVar PMID:28492532
- Jag1: ISO from ClinVar PMID:25741868
- Scn8a: ISO from ClinVar PMID:28492532
- Mccc2: ISO from ClinVar PMID:25741868
- Cnot1: ISO from ClinVar PMID:25741868
- Fam98c: ISO from ClinVar PMID:28492532
- Lss: ISO from ClinVar PMID:25741868
- Phkb: ISO from ClinVar PMID:25741868
- Dync2i2: ISO from ClinVar PMID:28492532
- Cntn6: ISO from ClinVar PMID:25741868
- Depdc5: ISO from ClinVar PMID:28492532
- Xirp1: ISO from ClinVar PMID:25741868
- Bbs2: ISO from ClinVar PMID:25741868
- Brwd3: ISO from ClinVar PMID:25741868
- Trip12: ISO from ClinVar PMID:25741868
- Trappc11: ISO from ClinVar PMID:25741868
- C3: ISO from ClinVar PMID:25741868
- Adcy10: ISO from ClinVar PMID:25741868
- Brip1 (BRCA1 interacting DNA helicase 1): ISO from ClinVar PMID:16116423; ISO from ClinVar PMID:36988593
- Bgn: severity, ISO PMID:33470887
- Setd2: ISO from ClinVar | exacerbates, ISO PMID:29522714
- Egln3: ISO from ClinVar PMID:25741868
- Dpyd: ISO from ClinVar PMID:10071185
- Dnmt3a: ISO from ClinVar | susceptibility, ISO PMID:20128888
- Aspm: ISO from ClinVar PMID:20301772; ISO from ClinVar PMID:25741868; ISO PMID:26178168
- Ptpn11: ISO from ClinVar; ISO PMID:27614952
- Tlr2: ISO PMID:22468087
- Cd33: ISO from ClinVar PMID:25741868
- Ak2: ISO from ClinVar PMID:28492532
- Dync1h1: ISO from ClinVar PMID:27066557
- Tnfaip3 (TNF alpha induced protein 3): ISO from ClinVar PMID:25741868
- Pnpla8: ISO from ClinVar PMID:25741868
- Dnmt1: ISO from ClinVar PMID:28492532
- Prickle1: ISO from ClinVar PMID:28492532
- Acvrl1: ISO from ClinVar PMID:25741868
- B4galnt1: ISO from ClinVar PMID:25741868
- Itsn2: ISO from ClinVar PMID:28492532
- Flnc: ISO from ClinVar PMID:16199547
- Ctnnb1: ISO from ClinVar | disease progression, ISO PMID:29069277
- Mtor: ISO from ClinVar PMID:28492532
- Smo: disease progression, ISO PMID:16339184 | treatment, ISO PMID:28350784
- Dock8: ISO from ClinVar PMID:24033266
- Tsen54: ISO from ClinVar PMID:25741868
- Klf6: ISO from ClinVar; ISO from OMIM
- Dvl1: ISO from ClinVar PMID:28492532
- Ush2a: ISO from ClinVar PMID:24033266
- Hlf: severity, ISO PMID:28035468
- Mir31: ISO PMID:19598010 | disease progression, ISO PMID:27904131
- Shox1: ISO from ClinVar PMID:12362035
- Ttn (titin): ISO from ClinVar PMID:23396983
- Il6st: ISO from ClinVar; ISS from MouseDO
- Csf1r: ISO from ClinVar | exacerbates, ISO PMID:29767252
- Lama5: ISO from ClinVar PMID:25741868
- Stt3a (STT3 oligosaccharyltransferase complex catalytic subunit A): ISO from ClinVar PMID:25741868
- Stim1: ISO from ClinVar | disease progression, ISO PMID:27035326
- Wrn: ISO from ClinVar PMID:28492532
- Akr1b1: ISO from ClinVar; ISO PMID:23808167
- Pms2 (PMS1 homolog 2, mismatch repair system component): ISO from ClinVar PMID:16199547
- Xrcc1: ameliorates, ISO PMID:23604281 | disease progression, ISO PMID:21378360 | susceptibility, ISO PMID:23983608; ISO PMID:27221877; ISO PMID:27706710 | treatment, ISO PMID:17593927; ISO PMID:20331623; ISO PMID:26770441
- Mutyh: ISO from OMIM; ISO from ClinVar PMID:11818965
- Ryr2: ISO from ClinVar PMID:24033266
- Kif18a: ISO from ClinVar | disease progression, ISO PMID:27215532
- Rttn: ISO from ClinVar PMID:28492532
- Dtnbp1: ISO from ClinVar PMID:25741868
- Bst2: disease progression, ISO PMID:26832883
- Mlh1: ISO from ClinVar PMID:12362047
- Ercc5: ameliorates, ISO PMID:27340861
- Szt2: ISO from ClinVar PMID:25741868
- Slc22a5: ISO from ClinVar PMID:18673259
- Pcdh15: ISO from ClinVar PMID:24033266
- Ncoa2: ISO PMID:32489143
- Lig1: ISO from ClinVar PMID:24033266
- Efhc1: ISO from ClinVar PMID:25741868
- Trappc12: ISO from ClinVar PMID:17576681
- Itpr1 (inositol 1,4,5-trisphosphate receptor, type 1): ISO from ClinVar PMID:25741868
- Dab2ip: ISO from ClinVar | severity, ISO PMID:31713929 | susceptibility, ISO PMID:23246699
- Tnxb: ISO from ClinVar PMID:25741868

Identifier: DOID:10534
Synonyms: cancer of stomach; gastric cancer; gastric cancers; stomach cancers
Parent terms: is a gastrointestinal system cancer; is a Stomach Neoplasms
Child terms with annotated genes: diffuse gastric cancer (5); cardia cancer (2); stomach carcinoma (98)
